# Tryptanthrin

Organism: Homo sapiens
Source: DSigDB
Evidence: PubChem bioassay activity

Targets (12):
- AHR (aryl hydrocarbon receptor)
- GMNN (geminin DNA replication inhibitor): Potency 1.1582 uM
- HCRTR1 (hypocretin receptor 1)
- HTT (huntingtin): Potency 11.2202 uM
- MPI (mannose phosphate isomerase)
- NFE2L2 (NFE2 like bZIP transcription factor 2): Potency 5.1735 uM; Potency 6.5131 uM
- NR1I2 (nuclear receptor subfamily 1 group I member 2)
- NR5A1 (nuclear receptor subfamily 5 group A member 1)
- NR5A2 (nuclear receptor subfamily 5 group A member 2)
- PAFAH2 (platelet activating factor acetylhydrolase 2)
- PTGER2 (prostaglandin E receptor 2)
- TDP1 (tyrosyl-DNA phosphodiesterase 1): Potency 0.4611 uM; Potency 0.5174 uM; Potency 1.2995 uM
